Organism: Homo sapiens
Source: TransmiR v3, ChIP-seq

Level 1: binding at a predicted promoter (364):
hsa-let-7a-3, hsa-let-7b, hsa-let-7c, hsa-mir-101-2, hsa-mir-10392, hsa-mir-10393, hsa-mir-10394, hsa-mir-10395, hsa-mir-10396b, hsa-mir-10397, hsa-mir-10399, hsa-mir-10401, hsa-mir-10523, hsa-mir-10526, hsa-mir-107, hsa-mir-11401, hsa-mir-1183, hsa-mir-1184-1, hsa-mir-1200, hsa-mir-12113, hsa-mir-12117, hsa-mir-12119, hsa-mir-12120, hsa-mir-12122, hsa-mir-12130,
hsa-mir-12131, hsa-mir-12136, hsa-mir-1225, hsa-mir-1226, hsa-mir-1244-1, hsa-mir-1244-3, hsa-mir-1244-4, hsa-mir-1245b, hsa-mir-1257, hsa-mir-1258, hsa-mir-125b-1, hsa-mir-125b-2, hsa-mir-1265, hsa-mir-1267, hsa-mir-1268a, hsa-mir-128-2, hsa-mir-1284, hsa-mir-129-2, hsa-mir-1296, hsa-mir-1297, hsa-mir-1302-5, hsa-mir-1302-7, hsa-mir-1302-9, hsa-mir-1303, hsa-mir-1305,
hsa-mir-137, hsa-mir-143, hsa-mir-145, hsa-mir-146a, hsa-mir-146b, hsa-mir-1470, hsa-mir-149, hsa-mir-151a, hsa-mir-15a, hsa-mir-16-1, hsa-mir-185, hsa-mir-190a, hsa-mir-1913, hsa-mir-197, hsa-mir-1972-1, hsa-mir-1972-2, hsa-mir-1976, hsa-mir-199b, hsa-mir-204, hsa-mir-219a-1, hsa-mir-2276, hsa-mir-23a, hsa-mir-23b, hsa-mir-24-1, hsa-mir-24-2,
hsa-mir-2682, hsa-mir-26a-1, hsa-mir-27a, hsa-mir-27b, hsa-mir-296, hsa-mir-298, hsa-mir-29a, hsa-mir-29b-1, hsa-mir-29b-2, hsa-mir-29c, hsa-mir-3059, hsa-mir-3074, hsa-mir-3123, hsa-mir-3124, hsa-mir-3128, hsa-mir-3132, hsa-mir-3142, hsa-mir-3143, hsa-mir-3151, hsa-mir-3154, hsa-mir-3156-1, hsa-mir-3156-3, hsa-mir-3159, hsa-mir-3166, hsa-mir-3178,
hsa-mir-3179-1, hsa-mir-3179-2, hsa-mir-3179-3, hsa-mir-3179-4, hsa-mir-3180-1, hsa-mir-3180-2, hsa-mir-3180-3, hsa-mir-3180-5, hsa-mir-3183, hsa-mir-3184, hsa-mir-3188, hsa-mir-3191, hsa-mir-3193, hsa-mir-3194, hsa-mir-3196, hsa-mir-3199-1, hsa-mir-3202-1, hsa-mir-326, hsa-mir-339, hsa-mir-342, hsa-mir-3605, hsa-mir-3612, hsa-mir-3613, hsa-mir-3614, hsa-mir-3616,
hsa-mir-3619, hsa-mir-3622b, hsa-mir-3646, hsa-mir-3648-1, hsa-mir-365b, hsa-mir-3660, hsa-mir-3661, hsa-mir-3665, hsa-mir-3667, hsa-mir-3672, hsa-mir-3675, hsa-mir-3679, hsa-mir-3680-2, hsa-mir-3688-2, hsa-mir-3691, hsa-mir-3692, hsa-mir-3911, hsa-mir-3913-1, hsa-mir-3913-2, hsa-mir-3915, hsa-mir-3921, hsa-mir-3928, hsa-mir-3929, hsa-mir-3944, hsa-mir-3976,
hsa-mir-4255, hsa-mir-4256, hsa-mir-4263, hsa-mir-4265, hsa-mir-4266, hsa-mir-4268, hsa-mir-4276, hsa-mir-4278, hsa-mir-4279, hsa-mir-4282, hsa-mir-4288, hsa-mir-4289, hsa-mir-4294, hsa-mir-4298, hsa-mir-4307, hsa-mir-4316, hsa-mir-4322, hsa-mir-4420, hsa-mir-4427, hsa-mir-4439, hsa-mir-4442, hsa-mir-4452, hsa-mir-4464, hsa-mir-4465, hsa-mir-4466,
hsa-mir-4469, hsa-mir-4471, hsa-mir-4472-2, hsa-mir-4486, hsa-mir-4492, hsa-mir-4502, hsa-mir-4504, hsa-mir-4520-2, hsa-mir-4521, hsa-mir-4522, hsa-mir-4526, hsa-mir-4530, hsa-mir-4632, hsa-mir-4638, hsa-mir-4645, hsa-mir-4648, hsa-mir-4649, hsa-mir-4655, hsa-mir-4660, hsa-mir-4665, hsa-mir-4667, hsa-mir-4669, hsa-mir-4670, hsa-mir-4672, hsa-mir-4676,
hsa-mir-4678, hsa-mir-4680, hsa-mir-4683, hsa-mir-4687, hsa-mir-4698, hsa-mir-4712, hsa-mir-4716, hsa-mir-4725, hsa-mir-4733, hsa-mir-4736, hsa-mir-4737, hsa-mir-4739, hsa-mir-4744, hsa-mir-4746, hsa-mir-4751, hsa-mir-4754, hsa-mir-4755, hsa-mir-4757, hsa-mir-4761, hsa-mir-4763, hsa-mir-4764, hsa-mir-4771-2, hsa-mir-4776-2, hsa-mir-4787, hsa-mir-4789,
hsa-mir-4793, hsa-mir-4795, hsa-mir-4796, hsa-mir-4797, hsa-mir-491, hsa-mir-4999, hsa-mir-5004, hsa-mir-504, hsa-mir-5087, hsa-mir-5093, hsa-mir-5186, hsa-mir-5188, hsa-mir-5190, hsa-mir-548a-2, hsa-mir-548ac, hsa-mir-548aj-1, hsa-mir-548as, hsa-mir-548d-2, hsa-mir-548f-5, hsa-mir-548g, hsa-mir-548h-4, hsa-mir-548h-5, hsa-mir-548k, hsa-mir-548n, hsa-mir-548s,
hsa-mir-548u, hsa-mir-548v, hsa-mir-548z, hsa-mir-554, hsa-mir-5589, hsa-mir-5590, hsa-mir-564, hsa-mir-568, hsa-mir-5684, hsa-mir-5689, hsa-mir-5693, hsa-mir-5696, hsa-mir-5699, hsa-mir-570, hsa-mir-572, hsa-mir-5787, hsa-mir-584, hsa-mir-596, hsa-mir-603, hsa-mir-604, hsa-mir-605, hsa-mir-6071, hsa-mir-6073, hsa-mir-6077, hsa-mir-6078,
hsa-mir-6081, hsa-mir-6082, hsa-mir-6090, hsa-mir-612, hsa-mir-6124, hsa-mir-613, hsa-mir-6132, hsa-mir-619, hsa-mir-624, hsa-mir-632, hsa-mir-639, hsa-mir-644a, hsa-mir-646, hsa-mir-649, hsa-mir-6504, hsa-mir-6505, hsa-mir-6508, hsa-mir-651, hsa-mir-6511a-2, hsa-mir-6511a-3, hsa-mir-6511b-2, hsa-mir-6513, hsa-mir-6529, hsa-mir-659, hsa-mir-661,
hsa-mir-670, hsa-mir-671, hsa-mir-6715b, hsa-mir-6716, hsa-mir-6721, hsa-mir-6724-1, hsa-mir-6724-2, hsa-mir-6724-3, hsa-mir-6724-4, hsa-mir-6730, hsa-mir-6731, hsa-mir-6745, hsa-mir-675, hsa-mir-6754, hsa-mir-6756, hsa-mir-6770-2, hsa-mir-6773, hsa-mir-6775, hsa-mir-6779, hsa-mir-6782, hsa-mir-6794, hsa-mir-6796, hsa-mir-6809, hsa-mir-6810, hsa-mir-6811,
hsa-mir-6823, hsa-mir-6829, hsa-mir-6845, hsa-mir-6859-1, hsa-mir-6859-3, hsa-mir-6880, hsa-mir-6883, hsa-mir-7-3, hsa-mir-7106, hsa-mir-7112, hsa-mir-7151, hsa-mir-759, hsa-mir-7702, hsa-mir-7703, hsa-mir-7706, hsa-mir-7843, hsa-mir-7844, hsa-mir-7845, hsa-mir-7846, hsa-mir-7847, hsa-mir-7850, hsa-mir-7854, hsa-mir-7973-1, hsa-mir-7973-2, hsa-mir-8071-1,
hsa-mir-8071-2, hsa-mir-8075, hsa-mir-8076, hsa-mir-8086, hsa-mir-8087, hsa-mir-8088, hsa-mir-9-1, hsa-mir-9-3, hsa-mir-921, hsa-mir-922, hsa-mir-938, hsa-mir-9500, hsa-mir-9903, hsa-mir-99a

Level 2: binding at a promoter supported by high-throughput data (442):
hsa-mir-6884, hsa-mir-499a, hsa-mir-4720, hsa-mir-582, hsa-mir-4308, hsa-mir-4784, hsa-mir-4449, hsa-mir-4315-2, hsa-mir-7705, hsa-mir-6862-2, hsa-mir-647, hsa-mir-6133, hsa-mir-7856, hsa-mir-4663, hsa-mir-30c-2, hsa-mir-30e, hsa-mir-638, hsa-mir-4781, hsa-mir-6812, hsa-mir-6872, hsa-mir-4695, hsa-mir-4738, hsa-let-7i, hsa-mir-583, hsa-mir-658,
hsa-mir-4496, hsa-mir-6840, hsa-mir-4511, hsa-mir-28, hsa-mir-3919, hsa-mir-3155a, hsa-mir-943, hsa-mir-550a-1, hsa-mir-5047, hsa-mir-3655, hsa-mir-370, hsa-mir-3940, hsa-mir-6834, hsa-mir-548h-3, hsa-mir-4295, hsa-mir-3157, hsa-mir-1290, hsa-mir-579, hsa-mir-3181, hsa-mir-3192, hsa-mir-4482, hsa-mir-3650, hsa-mir-6726, hsa-mir-103a-2, hsa-mir-7114,
hsa-mir-378d-2, hsa-mir-548o-2, hsa-mir-3064, hsa-mir-6769a, hsa-mir-484, hsa-mir-5692b, hsa-mir-668, hsa-mir-4782, hsa-mir-1248, hsa-mir-588, hsa-mir-630, hsa-mir-4786, hsa-mir-6516, hsa-mir-7851, hsa-mir-4517, hsa-mir-4459, hsa-mir-6873, hsa-mir-6737, hsa-mir-379, hsa-mir-6833, hsa-mir-98, hsa-mir-1281, hsa-mir-548f-3, hsa-mir-543, hsa-mir-6853,
hsa-mir-6125, hsa-mir-153-1, hsa-mir-5697, hsa-mir-1185-2, hsa-mir-6847, hsa-mir-1256, hsa-mir-382, hsa-mir-593, hsa-mir-1302-4, hsa-mir-6801, hsa-mir-378j, hsa-mir-4709, hsa-mir-6851, hsa-mir-586, hsa-mir-3680-1, hsa-mir-544a, hsa-let-7a-1, hsa-mir-6816, hsa-mir-6515, hsa-mir-5088, hsa-mir-6752, hsa-mir-581, hsa-mir-877, hsa-mir-6806, hsa-mir-589,
hsa-mir-614, hsa-mir-6070, hsa-mir-4438, hsa-mir-1243, hsa-mir-6797, hsa-mir-6789, hsa-mir-3662, hsa-mir-30a, hsa-mir-194-1, hsa-mir-758, hsa-mir-4423, hsa-mir-4523, hsa-mir-320b-2, hsa-mir-7974, hsa-mir-6807, hsa-mir-6877, hsa-mir-3909, hsa-mir-433, hsa-mir-6759, hsa-mir-5695, hsa-mir-6814, hsa-mir-6865, hsa-mir-648, hsa-mir-6819, hsa-mir-6770-3,
hsa-mir-548aw, hsa-mir-6793, hsa-mir-4479, hsa-mir-6511b-1, hsa-mir-3138, hsa-mir-3607, hsa-mir-6770-1, hsa-mir-5094, hsa-mir-6894, hsa-mir-33a, hsa-mir-1227, hsa-mir-4258, hsa-mir-637, hsa-mir-665, hsa-mir-4745, hsa-mir-4742, hsa-mir-1178, hsa-mir-191, hsa-mir-1197, hsa-mir-4750, hsa-mir-5579, hsa-mir-6831, hsa-mir-3651, hsa-mir-6857, hsa-mir-337,
hsa-mir-598, hsa-mir-496, hsa-mir-6895, hsa-mir-5009, hsa-mir-6798, hsa-mir-4651, hsa-let-7g, hsa-mir-2278, hsa-mir-4723, hsa-mir-134, hsa-mir-431, hsa-mir-5001, hsa-mir-106b, hsa-mir-933, hsa-mir-1307, hsa-mir-628, hsa-mir-329-2, hsa-mir-1278, hsa-mir-3656, hsa-mir-6820, hsa-mir-6864, hsa-mir-6839, hsa-mir-5587, hsa-mir-6852, hsa-mir-32,
hsa-mir-6803, hsa-mir-100, hsa-mir-8081, hsa-mir-1255a, hsa-mir-493, hsa-mir-654, hsa-mir-548al, hsa-mir-4657, hsa-mir-3653, hsa-mir-4706, hsa-mir-30b, hsa-mir-6846, hsa-mir-4434, hsa-mir-4753, hsa-mir-494, hsa-mir-6802, hsa-mir-664a, hsa-mir-761, hsa-mir-361, hsa-mir-6749, hsa-mir-15b, hsa-mir-769, hsa-mir-629, hsa-mir-128-1, hsa-mir-4690,
hsa-mir-760, hsa-mir-4646, hsa-mir-376a-1, hsa-mir-3162, hsa-mir-3916, hsa-mir-25, hsa-mir-30c-1, hsa-mir-7-1, hsa-mir-186, hsa-mir-578, hsa-mir-8082, hsa-mir-199a-2, hsa-mir-6751, hsa-mir-4448, hsa-mir-611, hsa-mir-4315-1, hsa-mir-4421, hsa-mir-6866, hsa-mir-2467, hsa-mir-3115, hsa-mir-329-1, hsa-mir-4749, hsa-mir-1914, hsa-mir-6739, hsa-mir-616,
hsa-mir-4727, hsa-mir-6735, hsa-mir-7109, hsa-mir-377, hsa-mir-6514, hsa-mir-6781, hsa-mir-3654, hsa-mir-323a, hsa-mir-432, hsa-mir-7161, hsa-mir-544b, hsa-mir-1273d, hsa-mir-940, hsa-mir-4458, hsa-mir-3136, hsa-mir-1254-1, hsa-mir-5089, hsa-mir-2116, hsa-mir-889, hsa-mir-485, hsa-mir-1343, hsa-mir-4721, hsa-mir-7976, hsa-mir-6832, hsa-mir-626,
hsa-mir-6790, hsa-mir-409, hsa-mir-3163, hsa-mir-3165, hsa-mir-323b, hsa-mir-412, hsa-mir-6511a-1, hsa-mir-4515, hsa-mir-6506, hsa-mir-3176, hsa-mir-5000, hsa-mir-1193, hsa-mir-3122, hsa-mir-16-2, hsa-mir-301a, hsa-mir-300, hsa-mir-148b, hsa-mir-3117, hsa-mir-6822, hsa-mir-154, hsa-mir-1539, hsa-mir-1288, hsa-mir-6854, hsa-mir-6805, hsa-mir-1291,
hsa-mir-4644, hsa-mir-4769, hsa-mir-708, hsa-mir-576, hsa-mir-376a-2, hsa-mir-3146, hsa-mir-597, hsa-mir-643, hsa-mir-6766, hsa-mir-4743, hsa-mir-6850, hsa-mir-2277, hsa-mir-487b, hsa-mir-3199-2, hsa-mir-6855, hsa-mir-3129, hsa-mir-3121, hsa-mir-4779, hsa-mir-30d, hsa-mir-6780b, hsa-mir-6885, hsa-mir-6785, hsa-mir-6848, hsa-mir-548b, hsa-mir-3140,
hsa-mir-4730, hsa-mir-6762, hsa-mir-3130-2, hsa-mir-4773-1, hsa-mir-5706, hsa-mir-4642, hsa-mir-770, hsa-mir-423, hsa-mir-1181, hsa-mir-3150a, hsa-mir-541, hsa-mir-623, hsa-mir-562, hsa-mir-4440, hsa-mir-381, hsa-mir-4534, hsa-mir-212, hsa-mir-369, hsa-mir-3942, hsa-mir-3912, hsa-mir-558, hsa-mir-8066, hsa-mir-591, hsa-mir-1537, hsa-mir-487a,
hsa-mir-376b, hsa-mir-640, hsa-mir-5187, hsa-mir-3677, hsa-mir-92b, hsa-let-7d, hsa-mir-3652, hsa-mir-6079, hsa-mir-486-1, hsa-mir-21, hsa-mir-6844, hsa-mir-3153, hsa-mir-6750, hsa-mir-214, hsa-mir-6891, hsa-mir-299, hsa-mir-6804, hsa-mir-548l, hsa-mir-4444-1, hsa-mir-425, hsa-mir-6838, hsa-mir-199a-1, hsa-mir-103a-1, hsa-mir-539, hsa-mir-636,
hsa-mir-3618, hsa-mir-6748, hsa-let-7a-2, hsa-mir-6729, hsa-mir-376c, hsa-mir-3198-2, hsa-mir-8077, hsa-mir-656, hsa-mir-571, hsa-mir-6825, hsa-mir-548d-1, hsa-mir-5698, hsa-mir-4293, hsa-mir-22, hsa-mir-6755, hsa-mir-4666a, hsa-mir-2110, hsa-mir-132, hsa-mir-5581, hsa-mir-4748, hsa-mir-1277, hsa-mir-1185-1, hsa-mir-6868, hsa-mir-4800, hsa-mir-6874,
hsa-mir-6879, hsa-mir-3922, hsa-mir-548e, hsa-mir-4677, hsa-mir-7113, hsa-mir-6743, hsa-mir-136, hsa-mir-6501, hsa-mir-130b, hsa-mir-6875, hsa-mir-6799, hsa-mir-641, hsa-mir-215, hsa-mir-127, hsa-mir-5091, hsa-mir-410, hsa-let-7f-2, hsa-mir-6886, hsa-mir-495, hsa-mir-6862-1, hsa-mir-6786, hsa-mir-548bb, hsa-mir-6512, hsa-mir-1236, hsa-mir-6835,
hsa-mir-6878, hsa-mir-4453, hsa-mir-762, hsa-mir-4512, hsa-let-7f-1, hsa-mir-93, hsa-mir-635, hsa-mir-4485, hsa-mir-580, hsa-mir-6747, hsa-mir-4441, hsa-mir-6758, hsa-mir-1909, hsa-mir-4691, hsa-mir-411, hsa-mir-1255b-2, hsa-mir-6889, hsa-mir-4525, hsa-mir-3177, hsa-mir-380, hsa-mir-2909, hsa-mir-1304, hsa-mir-301b, hsa-mir-6500, hsa-mir-6728,
hsa-mir-1306, hsa-mir-3160-1, hsa-mir-3134, hsa-mir-6791, hsa-mir-320a, hsa-mir-548an, hsa-mir-3620, hsa-mir-1180, hsa-mir-655, hsa-mir-3611, hsa-mir-6784, hsa-mir-1322, hsa-mir-4461, hsa-mir-4765, hsa-mir-4741, hsa-mir-454, hsa-mir-942

Transcription factor: ATF1 (activating transcription factor 1)
